# negative regulation of mesodermal cell fate specification

Organism: Homo sapiens
Source: Gene Ontology annotations
Aspect: biological process
Evidence codes: IDA direct assay; IEA electronic annotation; ISS sequence or structural similarity

Any process that stops, prevents, or reduces the frequency, rate or extent of mesoderm cell fate specification.

Genes annotated directly (2):
- DKK1 (dickkopf Wnt signaling pathway inhibitor 1): involved in, IDA PMID:20559569
- MESP1 (mesoderm posterior bHLH transcription factor 1): involved in, ISS; IEA

Identifier: GO:0042662
Synonyms: down regulation of mesodermal cell fate specification; down-regulation of mesodermal cell fate specification; downregulation of mesodermal cell fate specification; suppression of mesodermal cell fate
Parent terms: is a negative regulation of cell fate specification; is a regulation of mesodermal cell fate specification; is a negative regulation of mesodermal cell differentiation
Regulates: negatively regulates mesodermal cell fate specification
